Compound: BMS-345541
Species: Homo sapiens
Database: Probes & Drugs

Targets (35):
- CSNK1D (casein kinase 1 delta): biochemical pActivity 5.2
- RORC (RAR related orphan receptor C): biochemical pActivity 5.1
- STK36 (serine/threonine kinase 36): biochemical pActivity 5.19
- CDK9 (cyclin dependent kinase 9): biochemical pActivity 5.72
- PRKD2 (protein kinase D2): biochemical pActivity 5.4
- MAPK6 (mitogen-activated protein kinase 6): biochemical pActivity 5.37
- HIPK4 (homeodomain interacting protein kinase 4): biochemical pActivity 5.09
- MAP3K19 (mitogen-activated protein kinase kinase kinase 19): biochemical pActivity 6.64
- CDK16 (cyclin dependent kinase 16): biochemical pActivity 6.05
- AURKB (aurora kinase B): biochemical pActivity 5.7
- DCLK3 (doublecortin like kinase 3): biochemical pActivity 5.77
- IKBKG (inhibitor of nuclear factor kappa B kinase regulatory subunit gamma): cellular pActivity 5.44
- RPS6KA4 (ribosomal protein S6 kinase A4): biochemical pActivity 5.64
- DYRK2 (dual specificity tyrosine phosphorylation regulated kinase 2): biochemical pActivity 5.68
- MYLK4 (myosin light chain kinase family member 4): biochemical pActivity 6.16
- PRKD3 (protein kinase D3): biochemical pActivity 5.4
- ERN1 (endoplasmic reticulum to nucleus signaling 1): biochemical pActivity 6.0
- KIT (KIT proto-oncogene, receptor tyrosine kinase): biochemical pActivity 5.32
- IKBKB (inhibitor of nuclear factor kappa B kinase subunit beta): allosteric modulator; biochemical pActivity 6.7; cellular pActivity 5.4
- TAOK1 (TAO kinase 1): biochemical pActivity 5.1
- RPS6KA6 (ribosomal protein S6 kinase A6): biochemical pActivity 5.17
- MAPK7 (mitogen-activated protein kinase 7): biochemical pActivity 6.21
- PKNB: biochemical pActivity 5.62
- CDK11A (cyclin dependent kinase 11A): biochemical pActivity 6.4
- TYK2 (tyrosine kinase 2): biochemical pActivity 5.7
- PRKD1 (protein kinase D1): biochemical pActivity 5.34
- CDK13 (cyclin dependent kinase 13): biochemical pActivity 6.1
- LIMK1 (LIM domain kinase 1): biochemical pActivity 5.1
- MAPK15 (mitogen-activated protein kinase 15): biochemical pActivity 5.35
- CHUK (component of inhibitor of nuclear factor kappa B kinase complex): allosteric modulator; biochemical pActivity 5.4; cellular pActivity 5.4
- RPS6KA1 (ribosomal protein S6 kinase A1): biochemical pActivity 5.48
- CDK1 (cyclin dependent kinase 1): biochemical pActivity 5.4
- CDK11B (cyclin dependent kinase 11B): biochemical pActivity 6.38
- CDK2 (cyclin dependent kinase 2): biochemical pActivity 5.7
- CDK7 (cyclin dependent kinase 7): biochemical pActivity 6.17
